Organism: Homo sapiens
Source: miEAA, NPInter mature

microRNAs (41):
- hsa-miR-187-3p
- hsa-miR-1297
- hsa-miR-23a-3p
- hsa-miR-190b-5p
- hsa-miR-16-2-3p
- hsa-miR-4257
- hsa-miR-23b-3p
- hsa-miR-23c
- hsa-miR-4429
- hsa-miR-142-3p
- hsa-miR-513b-5p
- hsa-miR-661
- hsa-miR-212-5p
- hsa-miR-4277
- hsa-miR-624-3p
- hsa-miR-26a-2-3p
- hsa-miR-2278
- hsa-miR-425-5p
- hsa-miR-320c
- hsa-miR-1827
- hsa-miR-181b-3p
- hsa-miR-130a-3p
- hsa-miR-5590-3p
- hsa-miR-205-3p
- hsa-miR-3180-3p
- hsa-miR-4465
- hsa-miR-520a-3p
- hsa-miR-4262
- hsa-miR-421
- hsa-miR-146a-3p
- hsa-miR-33a-3p
- hsa-miR-223-3p
- hsa-miR-320d
- hsa-miR-320b
- hsa-miR-345-5p
- hsa-miR-198
- hsa-miR-195-3p
- hsa-miR-26b-3p
- hsa-miR-525-3p
- hsa-miR-190a-5p
- hsa-miR-513a-3p

microRNA set: SMAD1
